Compound: genistein
Species: Homo sapiens
Database: DSigDB
Evidence: PubChem bioassay activity

Targets (28):
- NR1I2 (nuclear receptor subfamily 1 group I member 2): Potency 19.9526 uM; Potency 44.6684 uM
- TDP1 (tyrosyl-DNA phosphodiesterase 1): Potency 11.8856 uM; Potency 13.3359 uM; Potency 18.3564 uM
- PPARG (peroxisome proliferator activated receptor gamma): Potency 38.8952 uM; Potency 48.1466 uM
- CYP3A4 (cytochrome P450 family 3 subfamily A member 4): Potency 12.5893 uM
- NR0B1 (nuclear receptor subfamily 0 group B member 1)
- NR3C1 (nuclear receptor subfamily 3 group C member 1)
- RAB9A (RAB9A, member RAS oncogene family): Potency 12.5893 uM
- PIM2 (Pim-2 proto-oncogene, serine/threonine kinase)
- AHR (aryl hydrocarbon receptor): AhR Potency (uM) 4.21632 uM; AhR Potency (uM) 7.40614 uM; Potency 12.1972 uM; Potency 12.5893 uM
- PPARD (peroxisome proliferator activated receptor delta)
- SMARCA2 (SWI/SNF related BAF chromatin remodeling complex subunit ATPase 2)
- GBA1 (glucosylceramidase beta 1): Potency 15.8489 uM
- HPGD (15-hydroxyprostaglandin dehydrogenase): Potency 19.9526 uM; Potency 25.1189 uM
- NR1H4 (nuclear receptor subfamily 1 group H member 4): Potency 25.1189 uM; Potency 26.6011 uM; Potency 38.8952 uM
- GEM (GTP binding protein overexpressed in skeletal muscle)
- ESR1 (estrogen receptor 1): Potency 0.3981 uM; Potency 0.8486 uM; Potency 2.6603 uM; Potency 3.0638 uM
- TP53 (tumor protein p53): Potency 10.0 uM
- RXRA (retinoid X receptor alpha): Potency 35.4813 uM
- AR (androgen receptor): Ratio Potency (uM) 24.1305 uM; Ratio Potency (uM) 34.6654 uM
- NFE2L2 (NFE2 like bZIP transcription factor 2): Ratio Potency (uM) 4.95864 uM; Potency 6.7406 uM; Potency 9.6885 uM; Potency 10.5901 uM
- THPO (thrombopoietin): Potency 1.5849 uM
- CYP1A2 (cytochrome P450 family 1 subfamily A member 2)
- SMN2 (survival of motor neuron 2, centromeric): Potency 22.3872 uM; Potency 25.1189 uM; Potency 28.1838 uM
- ATAD5 (ATPase family AAA domain containing 5): Potency 9.1962 uM; Potency 16.3535 uM
- NPC1 (NPC intracellular cholesterol transporter 1): Potency 5.8048 uM
- PRKN (parkin RBR E3 ubiquitin protein ligase): Potency 8.1995 uM
- CYP2C19 (cytochrome P450 family 2 subfamily C member 19): Potency 19.9526 uM
- ITPKC (inositol-trisphosphate 3-kinase C)
